# CREB3L4 (cAMP responsive element binding protein 3 like 4)

Organism: Homo sapiens
Source: ChEA3 tissue library, retina
Content: genes co-expressed with the factor in samples of this tissue

Co-expressed genes (300):
SETDB1, NVL, ZSCAN16, HES6, ADGRA3, POLR1H, KDM1A, YAE1, GPR19, SLC29A3, DHX15, PPOX, BCL11A, CCDC60, MPRIPP1, GCK, DEUP1, GPHRB, CCDC138, PTBP2, SINHCAF, ZNF691, PRTFDC1, WDCP, BPHL,
MRPS31, ZNF3, BEND4, CCNJ, KRABD1, NSUN6, CRABP2, ZNF138, ASTE1, SNRPE, SMARCC1, MTF2, SEMA6C, TEX15, KLHL23, THUMPD2, ZKSCAN7, DNAAF2, ATXN7L2, RPL30, PHF14, TGFBR1, CCDC88C, DYNLT2, ZSCAN9,
FSAF1, LMO1, ZKSCAN4, RPS7, AADAT, AC011290.5, IQCB1, PTCD3, TARBP1, ZSCAN12P1, PCDHA2, RPL7, XPO5, CD27, AASDHPPT, RPL5, NRARP, TCERG1, PSPC1, TAF11, RAB39A, CCT6A2P, RPS24, MYCL, ME3,
SMARCAD1, ZBTB12, SLC10A4, TADA1, ING5, RPL35A, DHX9, MRPS25, NPR2, PDE7A, KCNF1, TRIM60P18, ZBTB5, ZNF140, RBM8A, CIMIP2C, NUP133, CCT6A3P, C10orf105, WDR33, ZNF22, ZNF670, ZNF195, ZSCAN12, ZBTB26,
AC069282.6, TMEM218, NUP160, WDR75, ZFP69, PCDHA8, CDH12P2, RPS27, SLC16A9, PHOSPHO2, GCFC2, NUDT5, TMEM216, SUV39H2, VCPKMT, SAAL1, CLK2, LDAH, ZNF33B, RIPPLY2, FUBP1, UHRF2, LHX3, ARL5B, RP11-136C24.3,
FAM117B, H2BC27P, RPS3A, RP4-635E18.9, LYSMD1, LRRC70, CRACD, RASA4CP, TAF1A, MSTO2P, GRIP1, ZSCAN23, FAR2P3, ZBTB39, ZNG1A, ACVR2B, HDAC2, GNPAT, PPAT, PTGES3P2, BUD13, CAVIN4, PLCL2, CNKSR1, HAUS1P3,
PELI1, ZNF184, PCDHA3, CLXN, SEPSECS, GPR27, FBXO10, TIAM2, CACNA1B, IP6K2, MAPK15, DHX57, CBR4, RPL6, RASGEF1B, TRIT1, PLPPR5, RPS23, CCNT2, PCDHB15, SRSF7, MED7, ABCA11P, TRMT61B, LBR,
EPHA8, H3-3A, SHLD3, POLB, RP11-367O10.1, CNOT10, PUS3, TMEM260, STRADB, RP11-746P2.3, MEX3A, ZNF322, KBTBD6, ACP1, SYK, ANKRD31, PRIM1, FOXO6, PSMG4, MLLT10, CYCSP8, RCOR2, SRSF3, PTMA, ERCC8,
RBM15B, CDC23, NEK3, NFRKB, CEP68, PBRM1, RP11-313C15.2, OSGEPL1, DCP2, SVBP, EZH2, CBX3, SHF, NEUROG1, PRR3, NAA16, TAS2R20, NDUFAF7, KCTD3, SEPHS1, E2F5, GARNL3, GNG4, MARCHF8, MINDY4,
MTERF3, GSTA4, SLC39A10, TDG, ACBD6, ZNF141, TSPAN11, TSTD2, RADIL, WDR48, ALKBH1, RIOK1, ZNF300, NBPF12, ANAPC4, FRG1KP, MSH2, DUX4L50, STX18, ZHX1-C8orf76, DUTP6, TUBA5P, VPS72, ZNF202, CENPV,
AP4M1, EIF3EP1, RALGDS, CPSF6, ZMYM2, MVB12B, TMEFF1, COL16A1, AGAP4, RP3-366N23.4, RBM4B, AC024937.6, B4GALNT4, NCBP2, PCGF3, SDHAP3, CARMIL3, CCDC112, PPIEL, PIGF, CCNL2P1, SLCO5A1, PPWD1, ZNF107, TET3,
AC093838.4, KCNS2, NHSL1, CDK8, PURG, CPSF3, RP11-423F24.3, TRIM24, FASTKD1, RMP64, ZNF189, AC125232.1, PRSS42P, RP4-777O23.3, ILF2, AC007256.5, MMP21, EFS, ZNF687, RSPH9, ING4, INSM2, OR9K1P, DUSP12, RP11-573M3.3
